# Rnps1 (RNA binding protein with serine rich domain 1)

Organism: Mus musculus
Source: RegNetwork

Targets (11):
Pnn, Alyreffm10, Hoxd12, Foxe3, Acin1, Alyref, Foxp3, Sap18, Sap18b, Srrm1, Alyref2
